# telomerase inhibitor activity

Organism: Aspergillus nidulans FGSC A4
Source: Gene Ontology annotations
Aspect: molecular function
Evidence codes: IBA biological aspect of ancestor; IEA electronic annotation

Binds to and stops, prevents or reduces the activity of telomerase.

Genes annotated directly (2):
- ANIA_02141 (protein nimU): enables, IBA
- pxr1 (telomerase inhibitor/ribosome biogenesis protein PXR1): enables, IEA

Identifier: GO:0010521
Parent terms: is a enzyme inhibitor activity
